Organism: Homo sapiens
Source: miEAA, GO Annotations indirect mature

microRNAs (1504):
hsa-let-7a-2-3p, hsa-let-7a-5p, hsa-let-7b-5p, hsa-let-7c-3p, hsa-let-7c-5p, hsa-let-7d-5p, hsa-let-7e-5p, hsa-let-7f-2-3p, hsa-let-7f-5p, hsa-let-7g-3p, hsa-let-7g-5p, hsa-let-7i-5p, hsa-miR-1-3p, hsa-miR-1-5p, hsa-miR-100-5p, hsa-miR-101-3p, hsa-miR-101-5p, hsa-miR-103a-2-5p, hsa-miR-103a-3p, hsa-miR-105-5p, hsa-miR-106a-3p, hsa-miR-106a-5p, hsa-miR-106b-3p, hsa-miR-106b-5p, hsa-miR-107,
hsa-miR-10a-3p, hsa-miR-10a-5p, hsa-miR-10b-3p, hsa-miR-10b-5p, hsa-miR-1179, hsa-miR-1182, hsa-miR-1183, hsa-miR-1184, hsa-miR-1185-1-3p, hsa-miR-1185-2-3p, hsa-miR-1185-5p, hsa-miR-1193, hsa-miR-1199-3p, hsa-miR-1199-5p, hsa-miR-1200, hsa-miR-1205, hsa-miR-1206, hsa-miR-1207-5p, hsa-miR-122-3p, hsa-miR-122-5p, hsa-miR-1224-3p, hsa-miR-1225-3p, hsa-miR-1226-3p, hsa-miR-1226-5p, hsa-miR-1227-3p,
hsa-miR-1228-3p, hsa-miR-1228-5p, hsa-miR-1229-5p, hsa-miR-122b-5p, hsa-miR-1233-3p, hsa-miR-1233-5p, hsa-miR-1236-3p, hsa-miR-1237-3p, hsa-miR-1238-3p, hsa-miR-124-3p, hsa-miR-1245b-3p, hsa-miR-1247-3p, hsa-miR-1248, hsa-miR-1249-5p, hsa-miR-1250-3p, hsa-miR-1251-3p, hsa-miR-1252-5p, hsa-miR-1253, hsa-miR-1255a, hsa-miR-1255b-5p, hsa-miR-1256, hsa-miR-125a-3p, hsa-miR-125a-5p, hsa-miR-125b-1-3p, hsa-miR-125b-5p,
hsa-miR-126-3p, hsa-miR-126-5p, hsa-miR-1260b, hsa-miR-1262, hsa-miR-1264, hsa-miR-1265, hsa-miR-1266-3p, hsa-miR-1268a, hsa-miR-1268b, hsa-miR-1269a, hsa-miR-1269b, hsa-miR-1270, hsa-miR-1271-5p, hsa-miR-1272, hsa-miR-1273h-5p, hsa-miR-1275, hsa-miR-1276, hsa-miR-1277-3p, hsa-miR-1277-5p, hsa-miR-1279, hsa-miR-128-3p, hsa-miR-1281, hsa-miR-1283, hsa-miR-1284, hsa-miR-1285-3p,
hsa-miR-1285-5p, hsa-miR-1286, hsa-miR-1288-3p, hsa-miR-1289, hsa-miR-129-1-3p, hsa-miR-129-2-3p, hsa-miR-129-5p, hsa-miR-1290, hsa-miR-1293, hsa-miR-1294, hsa-miR-1295b-5p, hsa-miR-1296-3p, hsa-miR-1297, hsa-miR-1299, hsa-miR-1302, hsa-miR-1303, hsa-miR-1304-3p, hsa-miR-1304-5p, hsa-miR-1305, hsa-miR-1307-3p, hsa-miR-130a-3p, hsa-miR-130b-3p, hsa-miR-130b-5p, hsa-miR-132-3p, hsa-miR-1321,
hsa-miR-1323, hsa-miR-1324, hsa-miR-133a-3p, hsa-miR-133a-5p, hsa-miR-133b, hsa-miR-134-5p, hsa-miR-1343-3p, hsa-miR-1343-5p, hsa-miR-135a-3p, hsa-miR-135a-5p, hsa-miR-135b-3p, hsa-miR-137-3p, hsa-miR-138-5p, hsa-miR-139-3p, hsa-miR-139-5p, hsa-miR-140-5p, hsa-miR-141-3p, hsa-miR-141-5p, hsa-miR-142-3p, hsa-miR-142-5p, hsa-miR-143-3p, hsa-miR-143-5p, hsa-miR-144-3p, hsa-miR-145-3p, hsa-miR-145-5p,
hsa-miR-1468-3p, hsa-miR-146a-5p, hsa-miR-146b-3p, hsa-miR-146b-5p, hsa-miR-1470, hsa-miR-148a-3p, hsa-miR-148a-5p, hsa-miR-148b-3p, hsa-miR-149-3p, hsa-miR-149-5p, hsa-miR-150-5p, hsa-miR-151a-3p, hsa-miR-151a-5p, hsa-miR-151b, hsa-miR-152-3p, hsa-miR-152-5p, hsa-miR-153-3p, hsa-miR-153-5p, hsa-miR-155-3p, hsa-miR-155-5p, hsa-miR-1587, hsa-miR-15a-5p, hsa-miR-15b-5p, hsa-miR-16-2-3p, hsa-miR-16-5p,
hsa-miR-17-3p, hsa-miR-17-5p, hsa-miR-181a-5p, hsa-miR-181b-2-3p, hsa-miR-181b-3p, hsa-miR-181b-5p, hsa-miR-181c-3p, hsa-miR-181c-5p, hsa-miR-181d-3p, hsa-miR-181d-5p, hsa-miR-182-3p, hsa-miR-182-5p, hsa-miR-1827, hsa-miR-183-5p, hsa-miR-184, hsa-miR-185-5p, hsa-miR-186-3p, hsa-miR-186-5p, hsa-miR-187-3p, hsa-miR-188-5p, hsa-miR-18a-3p, hsa-miR-18a-5p, hsa-miR-18b-5p, hsa-miR-1908-3p, hsa-miR-1908-5p,
hsa-miR-1909-3p, hsa-miR-190a-3p, hsa-miR-190a-5p, hsa-miR-190b-5p, hsa-miR-191-3p, hsa-miR-191-5p, hsa-miR-1910-3p, hsa-miR-1911-3p, hsa-miR-1912-3p, hsa-miR-1913, hsa-miR-1914-3p, hsa-miR-1915-3p, hsa-miR-1915-5p, hsa-miR-192-3p, hsa-miR-192-5p, hsa-miR-193a-3p, hsa-miR-193a-5p, hsa-miR-193b-3p, hsa-miR-193b-5p, hsa-miR-194-3p, hsa-miR-194-5p, hsa-miR-195-3p, hsa-miR-195-5p, hsa-miR-196a-3p, hsa-miR-196a-5p,
hsa-miR-196b-5p, hsa-miR-197-3p, hsa-miR-197-5p, hsa-miR-1972, hsa-miR-1976, hsa-miR-198, hsa-miR-199a-3p, hsa-miR-199a-5p, hsa-miR-199b-3p, hsa-miR-199b-5p, hsa-miR-19a-3p, hsa-miR-19a-5p, hsa-miR-19b-1-5p, hsa-miR-19b-2-5p, hsa-miR-19b-3p, hsa-miR-200a-3p, hsa-miR-200b-3p, hsa-miR-200c-3p, hsa-miR-202-5p, hsa-miR-203a-3p, hsa-miR-203a-5p, hsa-miR-203b-3p, hsa-miR-204-5p, hsa-miR-205-3p, hsa-miR-205-5p,
hsa-miR-2052, hsa-miR-2053, hsa-miR-2054, hsa-miR-206, hsa-miR-20a-5p, hsa-miR-20b-5p, hsa-miR-21-5p, hsa-miR-210-5p, hsa-miR-211-3p, hsa-miR-211-5p, hsa-miR-2115-5p, hsa-miR-212-3p, hsa-miR-212-5p, hsa-miR-214-3p, hsa-miR-214-5p, hsa-miR-215-5p, hsa-miR-216a-5p, hsa-miR-216b-5p, hsa-miR-218-1-3p, hsa-miR-218-5p, hsa-miR-219a-1-3p, hsa-miR-219a-5p, hsa-miR-219b-3p, hsa-miR-22-3p, hsa-miR-22-5p,
hsa-miR-221-3p, hsa-miR-221-5p, hsa-miR-222-3p, hsa-miR-222-5p, hsa-miR-223-3p, hsa-miR-223-5p, hsa-miR-224-3p, hsa-miR-224-5p, hsa-miR-2276-3p, hsa-miR-2276-5p, hsa-miR-2277-3p, hsa-miR-2278, hsa-miR-2355-5p, hsa-miR-23a-3p, hsa-miR-23a-5p, hsa-miR-23b-3p, hsa-miR-23b-5p, hsa-miR-24-2-5p, hsa-miR-24-3p, hsa-miR-2467-3p, hsa-miR-2467-5p, hsa-miR-25-3p, hsa-miR-25-5p, hsa-miR-2681-3p, hsa-miR-2682-3p,
hsa-miR-2682-5p, hsa-miR-26a-5p, hsa-miR-26b-3p, hsa-miR-26b-5p, hsa-miR-27a-3p, hsa-miR-27a-5p, hsa-miR-27b-3p, hsa-miR-28-5p, hsa-miR-2861, hsa-miR-296-3p, hsa-miR-296-5p, hsa-miR-297, hsa-miR-298, hsa-miR-299-3p, hsa-miR-29a-3p, hsa-miR-29a-5p, hsa-miR-29b-1-5p, hsa-miR-29b-2-5p, hsa-miR-29b-3p, hsa-miR-29c-3p, hsa-miR-300, hsa-miR-301a-3p, hsa-miR-301b-3p, hsa-miR-302a-3p, hsa-miR-302a-5p,
hsa-miR-302b-3p, hsa-miR-302b-5p, hsa-miR-302c-3p, hsa-miR-302d-3p, hsa-miR-302d-5p, hsa-miR-302e, hsa-miR-302f, hsa-miR-3065-5p, hsa-miR-3074-5p, hsa-miR-30a-3p, hsa-miR-30a-5p, hsa-miR-30b-3p, hsa-miR-30b-5p, hsa-miR-30c-1-3p, hsa-miR-30c-2-3p, hsa-miR-30c-5p, hsa-miR-30d-3p, hsa-miR-30d-5p, hsa-miR-30e-3p, hsa-miR-30e-5p, hsa-miR-31-3p, hsa-miR-31-5p, hsa-miR-3116, hsa-miR-3119, hsa-miR-3120-3p,
hsa-miR-3120-5p, hsa-miR-3121-5p, hsa-miR-3122, hsa-miR-3123, hsa-miR-3124-3p, hsa-miR-3125, hsa-miR-3126-5p, hsa-miR-3127-3p, hsa-miR-3127-5p, hsa-miR-3129-5p, hsa-miR-3130-3p, hsa-miR-3132, hsa-miR-3134, hsa-miR-3135b, hsa-miR-3136-5p, hsa-miR-3140-3p, hsa-miR-3140-5p, hsa-miR-3145-3p, hsa-miR-3148, hsa-miR-3149, hsa-miR-3150a-3p, hsa-miR-3150b-3p, hsa-miR-3151-5p, hsa-miR-3152-3p, hsa-miR-3153,
hsa-miR-3155a, hsa-miR-3155b, hsa-miR-3157-5p, hsa-miR-3158-5p, hsa-miR-3159, hsa-miR-3160-3p, hsa-miR-3161, hsa-miR-3166, hsa-miR-3167, hsa-miR-3170, hsa-miR-3174, hsa-miR-3175, hsa-miR-3176, hsa-miR-3177-5p, hsa-miR-3178, hsa-miR-3179, hsa-miR-3180-5p, hsa-miR-3184-5p, hsa-miR-3185, hsa-miR-3186-3p, hsa-miR-3187-3p, hsa-miR-3187-5p, hsa-miR-3188, hsa-miR-3189-3p, hsa-miR-3190-5p,
hsa-miR-3191-5p, hsa-miR-3192-3p, hsa-miR-3192-5p, hsa-miR-3194-5p, hsa-miR-3197, hsa-miR-3198, hsa-miR-32-3p, hsa-miR-32-5p, hsa-miR-3200-5p, hsa-miR-3202, hsa-miR-320a-3p, hsa-miR-320b, hsa-miR-320c, hsa-miR-320d, hsa-miR-320e, hsa-miR-323a-3p, hsa-miR-324-3p, hsa-miR-325, hsa-miR-326, hsa-miR-328-3p, hsa-miR-328-5p, hsa-miR-329-3p, hsa-miR-329-5p, hsa-miR-330-3p, hsa-miR-330-5p,
hsa-miR-331-3p, hsa-miR-335-3p, hsa-miR-335-5p, hsa-miR-337-3p, hsa-miR-338-3p, hsa-miR-338-5p, hsa-miR-339-5p, hsa-miR-33a-5p, hsa-miR-33b-3p, hsa-miR-33b-5p, hsa-miR-340-3p, hsa-miR-340-5p, hsa-miR-342-5p, hsa-miR-345-5p, hsa-miR-34a-5p, hsa-miR-34b-3p, hsa-miR-34b-5p, hsa-miR-34c-5p, hsa-miR-3529-3p, hsa-miR-3529-5p, hsa-miR-3605-5p, hsa-miR-3606-5p, hsa-miR-3609, hsa-miR-361-3p, hsa-miR-3612,
hsa-miR-3613-3p, hsa-miR-3617-5p, hsa-miR-3619-5p, hsa-miR-362-3p, hsa-miR-3620-3p, hsa-miR-3620-5p, hsa-miR-3622b-5p, hsa-miR-363-3p, hsa-miR-363-5p, hsa-miR-3646, hsa-miR-3652, hsa-miR-3654, hsa-miR-3659, hsa-miR-365a-3p, hsa-miR-3660, hsa-miR-3662, hsa-miR-3663-3p, hsa-miR-3663-5p, hsa-miR-3664-3p, hsa-miR-3664-5p, hsa-miR-3665, hsa-miR-3666, hsa-miR-3667-3p, hsa-miR-3667-5p, hsa-miR-367-3p,
hsa-miR-367-5p, hsa-miR-3671, hsa-miR-3672, hsa-miR-3674, hsa-miR-3677-5p, hsa-miR-3678-3p, hsa-miR-3679-3p, hsa-miR-3679-5p, hsa-miR-3680-3p, hsa-miR-3682-5p, hsa-miR-3685, hsa-miR-3686, hsa-miR-3688-3p, hsa-miR-3689a-3p, hsa-miR-3689b-3p, hsa-miR-3689c, hsa-miR-3689d, hsa-miR-3690, hsa-miR-3691-3p, hsa-miR-3692-3p, hsa-miR-3692-5p, hsa-miR-371a-5p, hsa-miR-371b-3p, hsa-miR-371b-5p, hsa-miR-372-3p,
hsa-miR-372-5p, hsa-miR-373-3p, hsa-miR-373-5p, hsa-miR-374c-3p, hsa-miR-375-3p, hsa-miR-376a-3p, hsa-miR-376b-3p, hsa-miR-377-5p, hsa-miR-378a-3p, hsa-miR-378a-5p, hsa-miR-378b, hsa-miR-378c, hsa-miR-378d, hsa-miR-378e, hsa-miR-378f, hsa-miR-378h, hsa-miR-378i, hsa-miR-378j, hsa-miR-379-3p, hsa-miR-379-5p, hsa-miR-380-3p, hsa-miR-381-3p, hsa-miR-383-3p, hsa-miR-384, hsa-miR-3908,
hsa-miR-3913-3p, hsa-miR-3913-5p, hsa-miR-3916, hsa-miR-3918, hsa-miR-3919, hsa-miR-3921, hsa-miR-3922-3p, hsa-miR-3922-5p, hsa-miR-3923, hsa-miR-3924, hsa-miR-3926, hsa-miR-3927-3p, hsa-miR-3927-5p, hsa-miR-3928-3p, hsa-miR-3929, hsa-miR-3934-3p, hsa-miR-3934-5p, hsa-miR-3935, hsa-miR-3940-5p, hsa-miR-3941, hsa-miR-3942-3p, hsa-miR-3943, hsa-miR-3944-5p, hsa-miR-3945, hsa-miR-3975,
hsa-miR-3976, hsa-miR-3977, hsa-miR-3978, hsa-miR-409-3p, hsa-miR-410-3p, hsa-miR-411-3p, hsa-miR-411-5p, hsa-miR-412-3p, hsa-miR-421, hsa-miR-422a, hsa-miR-423-3p, hsa-miR-423-5p, hsa-miR-424-3p, hsa-miR-424-5p, hsa-miR-425-5p, hsa-miR-4251, hsa-miR-4252, hsa-miR-4253, hsa-miR-4254, hsa-miR-4256, hsa-miR-4257, hsa-miR-4261, hsa-miR-4263, hsa-miR-4267, hsa-miR-4269,
hsa-miR-4270, hsa-miR-4271, hsa-miR-4273, hsa-miR-4274, hsa-miR-4275, hsa-miR-4279, hsa-miR-4284, hsa-miR-4286, hsa-miR-4287, hsa-miR-429, hsa-miR-4290, hsa-miR-4291, hsa-miR-4292, hsa-miR-4294, hsa-miR-4295, hsa-miR-4297, hsa-miR-4298, hsa-miR-4299, hsa-miR-4303, hsa-miR-4308, hsa-miR-4309, hsa-miR-4310, hsa-miR-4311, hsa-miR-4313, hsa-miR-4316,
hsa-miR-432-3p, hsa-miR-432-5p, hsa-miR-4323, hsa-miR-4324, hsa-miR-4325, hsa-miR-4326, hsa-miR-4327, hsa-miR-4328, hsa-miR-4329, hsa-miR-4330, hsa-miR-4420, hsa-miR-4421, hsa-miR-4423-3p, hsa-miR-4423-5p, hsa-miR-4424, hsa-miR-4425, hsa-miR-4427, hsa-miR-4429, hsa-miR-4430, hsa-miR-4432, hsa-miR-4433a-3p, hsa-miR-4433b-3p, hsa-miR-4434, hsa-miR-4435, hsa-miR-4436a,
hsa-miR-4438, hsa-miR-4439, hsa-miR-4441, hsa-miR-4443, hsa-miR-4446-3p, hsa-miR-4446-5p, hsa-miR-4447, hsa-miR-4448, hsa-miR-4450, hsa-miR-4451, hsa-miR-4454, hsa-miR-4455, hsa-miR-4456, hsa-miR-4457, hsa-miR-4458, hsa-miR-4460, hsa-miR-4463, hsa-miR-4464, hsa-miR-4465, hsa-miR-4466, hsa-miR-4467, hsa-miR-4468, hsa-miR-4469, hsa-miR-4470, hsa-miR-4471,
hsa-miR-4472, hsa-miR-4473, hsa-miR-4474-5p, hsa-miR-4476, hsa-miR-4477a, hsa-miR-4478, hsa-miR-448, hsa-miR-4481, hsa-miR-4483, hsa-miR-4484, hsa-miR-4485-5p, hsa-miR-4486, hsa-miR-4487, hsa-miR-4492, hsa-miR-4495, hsa-miR-4496, hsa-miR-4498, hsa-miR-449a, hsa-miR-449b-3p, hsa-miR-449b-5p, hsa-miR-449c-5p, hsa-miR-4500, hsa-miR-4501, hsa-miR-4502, hsa-miR-4505,
hsa-miR-4507, hsa-miR-4509, hsa-miR-450a-1-3p, hsa-miR-450b-3p, hsa-miR-450b-5p, hsa-miR-4510, hsa-miR-4513, hsa-miR-4514, hsa-miR-4515, hsa-miR-4516, hsa-miR-4517, hsa-miR-451a, hsa-miR-451b, hsa-miR-452-3p, hsa-miR-452-5p, hsa-miR-4524a-3p, hsa-miR-4524a-5p, hsa-miR-4524b-3p, hsa-miR-4524b-5p, hsa-miR-4525, hsa-miR-4526, hsa-miR-4529-5p, hsa-miR-4531, hsa-miR-4533, hsa-miR-4534,
hsa-miR-4537, hsa-miR-4539, hsa-miR-454-3p, hsa-miR-454-5p, hsa-miR-455-3p, hsa-miR-455-5p, hsa-miR-4632-3p, hsa-miR-4635, hsa-miR-4637, hsa-miR-4638-5p, hsa-miR-4639-3p, hsa-miR-4639-5p, hsa-miR-4640-3p, hsa-miR-4640-5p, hsa-miR-4642, hsa-miR-4643, hsa-miR-4645-3p, hsa-miR-4645-5p, hsa-miR-4649-3p, hsa-miR-4649-5p, hsa-miR-4650-5p, hsa-miR-4651, hsa-miR-4652-3p, hsa-miR-4653-3p, hsa-miR-4653-5p,
hsa-miR-4656, hsa-miR-4659a-3p, hsa-miR-4659b-3p, hsa-miR-466, hsa-miR-4661-3p, hsa-miR-4662a-3p, hsa-miR-4663, hsa-miR-4664-5p, hsa-miR-4665-5p, hsa-miR-4666a-5p, hsa-miR-4667-3p, hsa-miR-4668-3p, hsa-miR-4668-5p, hsa-miR-4670-3p, hsa-miR-4671-3p, hsa-miR-4672, hsa-miR-4673, hsa-miR-4675, hsa-miR-4677-3p, hsa-miR-4679, hsa-miR-4680-5p, hsa-miR-4682, hsa-miR-4683, hsa-miR-4684-5p, hsa-miR-4685-3p,
hsa-miR-4685-5p, hsa-miR-4687-5p, hsa-miR-4691-3p, hsa-miR-4691-5p, hsa-miR-4692, hsa-miR-4695-3p, hsa-miR-4695-5p, hsa-miR-4696, hsa-miR-4698, hsa-miR-4699-3p, hsa-miR-4701-3p, hsa-miR-4701-5p, hsa-miR-4704-3p, hsa-miR-4705, hsa-miR-4706, hsa-miR-4707-3p, hsa-miR-4709-3p, hsa-miR-4710, hsa-miR-4711-3p, hsa-miR-4711-5p, hsa-miR-4713-3p, hsa-miR-4715-3p, hsa-miR-4716-3p, hsa-miR-4719, hsa-miR-4720-3p,
hsa-miR-4720-5p, hsa-miR-4721, hsa-miR-4722-3p, hsa-miR-4722-5p, hsa-miR-4723-5p, hsa-miR-4724-5p, hsa-miR-4725-3p, hsa-miR-4726-3p, hsa-miR-4726-5p, hsa-miR-4727-3p, hsa-miR-4728-3p, hsa-miR-4728-5p, hsa-miR-4729, hsa-miR-4731-3p, hsa-miR-4731-5p, hsa-miR-4732-3p, hsa-miR-4732-5p, hsa-miR-4733-3p, hsa-miR-4735-3p, hsa-miR-4735-5p, hsa-miR-4736, hsa-miR-4738-3p, hsa-miR-4739, hsa-miR-4740-5p, hsa-miR-4741,
hsa-miR-4742-5p, hsa-miR-4743-3p, hsa-miR-4744, hsa-miR-4745-5p, hsa-miR-4747-5p, hsa-miR-4748, hsa-miR-4749-3p, hsa-miR-4749-5p, hsa-miR-4750-3p, hsa-miR-4753-3p, hsa-miR-4753-5p, hsa-miR-4755-3p, hsa-miR-4755-5p, hsa-miR-4756-5p, hsa-miR-4757-5p, hsa-miR-4760-3p, hsa-miR-4761-5p, hsa-miR-4762-5p, hsa-miR-4763-3p, hsa-miR-4763-5p, hsa-miR-4764-5p, hsa-miR-4766-5p, hsa-miR-4768-3p, hsa-miR-4768-5p, hsa-miR-4770,
hsa-miR-4772-3p, hsa-miR-4773, hsa-miR-4775, hsa-miR-4776-3p, hsa-miR-4778-3p, hsa-miR-4779, hsa-miR-4780, hsa-miR-4782-5p, hsa-miR-4784, hsa-miR-4786-3p, hsa-miR-4786-5p, hsa-miR-4789-3p, hsa-miR-4789-5p, hsa-miR-4793-3p, hsa-miR-4793-5p, hsa-miR-4796-3p, hsa-miR-4797-5p, hsa-miR-4798-3p, hsa-miR-4798-5p, hsa-miR-4799-5p, hsa-miR-4801, hsa-miR-4802-3p, hsa-miR-4803, hsa-miR-4804-3p, hsa-miR-483-3p,
hsa-miR-483-5p, hsa-miR-484, hsa-miR-485-3p, hsa-miR-485-5p, hsa-miR-488-3p, hsa-miR-488-5p, hsa-miR-489-3p, hsa-miR-490-3p, hsa-miR-490-5p, hsa-miR-491-5p, hsa-miR-493-3p, hsa-miR-493-5p, hsa-miR-494-3p, hsa-miR-495-3p, hsa-miR-496, hsa-miR-497-5p, hsa-miR-498-5p, hsa-miR-5000-3p, hsa-miR-5000-5p, hsa-miR-5001-3p, hsa-miR-5001-5p, hsa-miR-5002-3p, hsa-miR-5002-5p, hsa-miR-5003-3p, hsa-miR-5004-3p,
hsa-miR-5006-3p, hsa-miR-5007-3p, hsa-miR-5008-5p, hsa-miR-500a-3p, hsa-miR-500a-5p, hsa-miR-500b-3p, hsa-miR-501-5p, hsa-miR-5010-3p, hsa-miR-5010-5p, hsa-miR-5011-5p, hsa-miR-502-5p, hsa-miR-503-5p, hsa-miR-504-3p, hsa-miR-505-3p, hsa-miR-505-5p, hsa-miR-506-5p, hsa-miR-507, hsa-miR-508-5p, hsa-miR-5088-3p, hsa-miR-5089-5p, hsa-miR-509-3p, hsa-miR-5093, hsa-miR-510-3p, hsa-miR-510-5p, hsa-miR-5100,
hsa-miR-511-3p, hsa-miR-511-5p, hsa-miR-512-3p, hsa-miR-513a-5p, hsa-miR-514a-3p, hsa-miR-514b-3p, hsa-miR-515-3p, hsa-miR-515-5p, hsa-miR-516a-3p, hsa-miR-516b-3p, hsa-miR-517a-3p, hsa-miR-517c-3p, hsa-miR-5186, hsa-miR-5189-3p, hsa-miR-5189-5p, hsa-miR-518a-5p, hsa-miR-518c-5p, hsa-miR-5190, hsa-miR-5192, hsa-miR-5193, hsa-miR-5194, hsa-miR-5195-3p, hsa-miR-5196-3p, hsa-miR-5196-5p, hsa-miR-5197-3p,
hsa-miR-5197-5p, hsa-miR-519a-3p, hsa-miR-519b-3p, hsa-miR-519c-3p, hsa-miR-519d-3p, hsa-miR-519d-5p, hsa-miR-519e-3p, hsa-miR-519e-5p, hsa-miR-520a-3p, hsa-miR-520a-5p, hsa-miR-520b-3p, hsa-miR-520c-3p, hsa-miR-520d-3p, hsa-miR-520e-3p, hsa-miR-520f-3p, hsa-miR-520f-5p, hsa-miR-520g-3p, hsa-miR-520h, hsa-miR-521, hsa-miR-522-3p, hsa-miR-525-3p, hsa-miR-525-5p, hsa-miR-526b-3p, hsa-miR-526b-5p, hsa-miR-527,
hsa-miR-532-3p, hsa-miR-539-5p, hsa-miR-541-3p, hsa-miR-541-5p, hsa-miR-542-3p, hsa-miR-542-5p, hsa-miR-543, hsa-miR-544a, hsa-miR-544b, hsa-miR-545-3p, hsa-miR-545-5p, hsa-miR-548a-3p, hsa-miR-548a-5p, hsa-miR-548aa, hsa-miR-548ab, hsa-miR-548ac, hsa-miR-548ad-3p, hsa-miR-548ad-5p, hsa-miR-548ae-3p, hsa-miR-548ae-5p, hsa-miR-548ag, hsa-miR-548ah-3p, hsa-miR-548ah-5p, hsa-miR-548ai, hsa-miR-548aj-3p,
hsa-miR-548ak, hsa-miR-548am-3p, hsa-miR-548am-5p, hsa-miR-548an, hsa-miR-548ao-3p, hsa-miR-548ao-5p, hsa-miR-548ap-3p, hsa-miR-548ap-5p, hsa-miR-548aq-3p, hsa-miR-548aq-5p, hsa-miR-548ar-3p, hsa-miR-548ar-5p, hsa-miR-548as-3p, hsa-miR-548as-5p, hsa-miR-548at-3p, hsa-miR-548au-3p, hsa-miR-548au-5p, hsa-miR-548av-3p, hsa-miR-548av-5p, hsa-miR-548aw, hsa-miR-548ax, hsa-miR-548ay-3p, hsa-miR-548ay-5p, hsa-miR-548az-3p, hsa-miR-548b-5p,
hsa-miR-548ba, hsa-miR-548bb-3p, hsa-miR-548bb-5p, hsa-miR-548c-3p, hsa-miR-548c-5p, hsa-miR-548d-3p, hsa-miR-548d-5p, hsa-miR-548e-3p, hsa-miR-548f-3p, hsa-miR-548g-3p, hsa-miR-548h-3p, hsa-miR-548h-5p, hsa-miR-548i, hsa-miR-548j-3p, hsa-miR-548j-5p, hsa-miR-548k, hsa-miR-548l, hsa-miR-548o-3p, hsa-miR-548o-5p, hsa-miR-548p, hsa-miR-548q, hsa-miR-548s, hsa-miR-548t-3p, hsa-miR-548u, hsa-miR-548w,
hsa-miR-548x-3p, hsa-miR-548y, hsa-miR-548z, hsa-miR-550a-3p, hsa-miR-551b-5p, hsa-miR-552-5p, hsa-miR-557, hsa-miR-5571-5p, hsa-miR-5572, hsa-miR-558, hsa-miR-5580-3p, hsa-miR-5581-5p, hsa-miR-5582-3p, hsa-miR-5582-5p, hsa-miR-5583-3p, hsa-miR-5584-3p, hsa-miR-5584-5p, hsa-miR-5585-5p, hsa-miR-5586-3p, hsa-miR-5586-5p, hsa-miR-5587-5p, hsa-miR-5588-3p, hsa-miR-5589-3p, hsa-miR-5589-5p, hsa-miR-559,
hsa-miR-5590-3p, hsa-miR-561-5p, hsa-miR-562, hsa-miR-564, hsa-miR-567, hsa-miR-568, hsa-miR-5681a, hsa-miR-5682, hsa-miR-5688, hsa-miR-5689, hsa-miR-569, hsa-miR-5690, hsa-miR-5692a, hsa-miR-5692b, hsa-miR-5692c, hsa-miR-5694, hsa-miR-5695, hsa-miR-5696, hsa-miR-5697, hsa-miR-5698, hsa-miR-5699-3p, hsa-miR-5699-5p, hsa-miR-570-5p, hsa-miR-5703, hsa-miR-5706,
hsa-miR-571, hsa-miR-574-3p, hsa-miR-574-5p, hsa-miR-576-5p, hsa-miR-577, hsa-miR-5787, hsa-miR-579-3p, hsa-miR-580-3p, hsa-miR-581, hsa-miR-582-5p, hsa-miR-583, hsa-miR-585-3p, hsa-miR-588, hsa-miR-589-3p, hsa-miR-590-3p, hsa-miR-590-5p, hsa-miR-592, hsa-miR-593-3p, hsa-miR-595, hsa-miR-599, hsa-miR-600, hsa-miR-603, hsa-miR-605-3p, hsa-miR-605-5p, hsa-miR-6069,
hsa-miR-607, hsa-miR-6072, hsa-miR-6073, hsa-miR-6074, hsa-miR-6077, hsa-miR-6079, hsa-miR-608, hsa-miR-6081, hsa-miR-6083, hsa-miR-6085, hsa-miR-6086, hsa-miR-6088, hsa-miR-6089, hsa-miR-612, hsa-miR-6124, hsa-miR-6126, hsa-miR-6127, hsa-miR-6128, hsa-miR-6129, hsa-miR-6130, hsa-miR-6131, hsa-miR-6132, hsa-miR-6133, hsa-miR-6134, hsa-miR-615-3p,
hsa-miR-615-5p, hsa-miR-616-5p, hsa-miR-6165, hsa-miR-617, hsa-miR-618, hsa-miR-619-5p, hsa-miR-620, hsa-miR-622, hsa-miR-623, hsa-miR-624-3p, hsa-miR-624-5p, hsa-miR-625-5p, hsa-miR-626, hsa-miR-627-3p, hsa-miR-628-5p, hsa-miR-630, hsa-miR-633, hsa-miR-635, hsa-miR-636, hsa-miR-638, hsa-miR-640, hsa-miR-641, hsa-miR-642a-3p, hsa-miR-642a-5p, hsa-miR-642b-3p,
hsa-miR-645, hsa-miR-646, hsa-miR-647, hsa-miR-648, hsa-miR-6499-3p, hsa-miR-6499-5p, hsa-miR-650, hsa-miR-6501-3p, hsa-miR-6501-5p, hsa-miR-6502-3p, hsa-miR-6504-3p, hsa-miR-6505-5p, hsa-miR-6506-5p, hsa-miR-6507-3p, hsa-miR-6507-5p, hsa-miR-6508-3p, hsa-miR-6510-5p, hsa-miR-6511a-5p, hsa-miR-6511b-5p, hsa-miR-6512-3p, hsa-miR-6513-5p, hsa-miR-6514-3p, hsa-miR-6514-5p, hsa-miR-6515-3p, hsa-miR-6515-5p,
hsa-miR-6516-3p, hsa-miR-6516-5p, hsa-miR-652-3p, hsa-miR-654-5p, hsa-miR-656-3p, hsa-miR-659-3p, hsa-miR-660-3p, hsa-miR-661, hsa-miR-663a, hsa-miR-664b-3p, hsa-miR-665, hsa-miR-670-3p, hsa-miR-671-5p, hsa-miR-6715a-3p, hsa-miR-6715b-5p, hsa-miR-6716-5p, hsa-miR-6720-5p, hsa-miR-6721-5p, hsa-miR-6722-3p, hsa-miR-6722-5p, hsa-miR-6727-3p, hsa-miR-6728-3p, hsa-miR-6729-3p, hsa-miR-6729-5p, hsa-miR-6730-5p,
hsa-miR-6731-5p, hsa-miR-6733-5p, hsa-miR-6734-3p, hsa-miR-6734-5p, hsa-miR-6736-3p, hsa-miR-6736-5p, hsa-miR-6737-5p, hsa-miR-6738-5p, hsa-miR-6739-3p, hsa-miR-6739-5p, hsa-miR-6741-3p, hsa-miR-6742-3p, hsa-miR-6742-5p, hsa-miR-6744-3p, hsa-miR-6744-5p, hsa-miR-6745, hsa-miR-6746-5p, hsa-miR-6747-3p, hsa-miR-6747-5p, hsa-miR-6748-3p, hsa-miR-6748-5p, hsa-miR-6749-3p, hsa-miR-675-5p, hsa-miR-6750-5p, hsa-miR-6751-3p,
hsa-miR-6752-3p, hsa-miR-6753-5p, hsa-miR-6754-3p, hsa-miR-6754-5p, hsa-miR-6755-5p, hsa-miR-6756-3p, hsa-miR-6756-5p, hsa-miR-6757-5p, hsa-miR-6758-5p, hsa-miR-6759-3p, hsa-miR-676-5p, hsa-miR-6760-3p, hsa-miR-6760-5p, hsa-miR-6761-3p, hsa-miR-6761-5p, hsa-miR-6762-5p, hsa-miR-6763-5p, hsa-miR-6764-5p, hsa-miR-6765-3p, hsa-miR-6765-5p, hsa-miR-6766-5p, hsa-miR-6768-3p, hsa-miR-6768-5p, hsa-miR-6769a-5p, hsa-miR-6769b-5p,
hsa-miR-6770-3p, hsa-miR-6770-5p, hsa-miR-6771-3p, hsa-miR-6774-5p, hsa-miR-6776-5p, hsa-miR-6777-5p, hsa-miR-6778-3p, hsa-miR-6778-5p, hsa-miR-6779-3p, hsa-miR-6779-5p, hsa-miR-6780a-3p, hsa-miR-6780a-5p, hsa-miR-6780b-3p, hsa-miR-6780b-5p, hsa-miR-6781-3p, hsa-miR-6783-3p, hsa-miR-6783-5p, hsa-miR-6784-5p, hsa-miR-6785-5p, hsa-miR-6786-5p, hsa-miR-6787-3p, hsa-miR-6788-5p, hsa-miR-6790-3p, hsa-miR-6791-3p, hsa-miR-6791-5p,
hsa-miR-6792-3p, hsa-miR-6793-3p, hsa-miR-6794-3p, hsa-miR-6794-5p, hsa-miR-6795-3p, hsa-miR-6795-5p, hsa-miR-6796-3p, hsa-miR-6796-5p, hsa-miR-6797-5p, hsa-miR-6798-5p, hsa-miR-6799-5p, hsa-miR-6801-3p, hsa-miR-6801-5p, hsa-miR-6802-3p, hsa-miR-6804-3p, hsa-miR-6804-5p, hsa-miR-6807-5p, hsa-miR-6808-5p, hsa-miR-6809-3p, hsa-miR-6809-5p, hsa-miR-6810-3p, hsa-miR-6811-3p, hsa-miR-6811-5p, hsa-miR-6812-5p, hsa-miR-6813-3p,
hsa-miR-6813-5p, hsa-miR-6814-5p, hsa-miR-6815-3p, hsa-miR-6817-3p, hsa-miR-6818-3p, hsa-miR-6819-3p, hsa-miR-6819-5p, hsa-miR-6821-3p, hsa-miR-6821-5p, hsa-miR-6822-5p, hsa-miR-6823-5p, hsa-miR-6825-5p, hsa-miR-6826-3p, hsa-miR-6826-5p, hsa-miR-6827-3p, hsa-miR-6827-5p, hsa-miR-6828-5p, hsa-miR-6829-3p, hsa-miR-6829-5p, hsa-miR-6830-3p, hsa-miR-6831-5p, hsa-miR-6832-3p, hsa-miR-6832-5p, hsa-miR-6833-3p, hsa-miR-6834-5p,
hsa-miR-6836-3p, hsa-miR-6836-5p, hsa-miR-6837-3p, hsa-miR-6837-5p, hsa-miR-6838-5p, hsa-miR-6839-3p, hsa-miR-6839-5p, hsa-miR-6840-3p, hsa-miR-6841-3p, hsa-miR-6842-3p, hsa-miR-6843-3p, hsa-miR-6845-3p, hsa-miR-6845-5p, hsa-miR-6846-3p, hsa-miR-6847-3p, hsa-miR-6847-5p, hsa-miR-6848-3p, hsa-miR-6849-3p, hsa-miR-6851-5p, hsa-miR-6852-5p, hsa-miR-6853-3p, hsa-miR-6853-5p, hsa-miR-6855-3p, hsa-miR-6855-5p, hsa-miR-6856-3p,
hsa-miR-6856-5p, hsa-miR-6857-3p, hsa-miR-6857-5p, hsa-miR-6858-3p, hsa-miR-6859-3p, hsa-miR-6859-5p, hsa-miR-6860, hsa-miR-6862-5p, hsa-miR-6864-3p, hsa-miR-6865-3p, hsa-miR-6866-3p, hsa-miR-6867-5p, hsa-miR-6868-3p, hsa-miR-6868-5p, hsa-miR-6870-3p, hsa-miR-6870-5p, hsa-miR-6871-3p, hsa-miR-6872-3p, hsa-miR-6873-3p, hsa-miR-6873-5p, hsa-miR-6875-3p, hsa-miR-6875-5p, hsa-miR-6876-3p, hsa-miR-6876-5p, hsa-miR-6877-3p,
hsa-miR-6878-3p, hsa-miR-6878-5p, hsa-miR-6880-5p, hsa-miR-6881-3p, hsa-miR-6882-5p, hsa-miR-6883-3p, hsa-miR-6883-5p, hsa-miR-6884-5p, hsa-miR-6885-3p, hsa-miR-6887-3p, hsa-miR-6887-5p, hsa-miR-6888-3p, hsa-miR-6889-5p, hsa-miR-6890-3p, hsa-miR-6890-5p, hsa-miR-6891-3p, hsa-miR-6892-3p, hsa-miR-6893-5p, hsa-miR-6894-3p, hsa-miR-6894-5p, hsa-miR-6895-3p, hsa-miR-6895-5p, hsa-miR-7-1-3p, hsa-miR-7-2-3p, hsa-miR-7-5p,
hsa-miR-708-3p, hsa-miR-708-5p, hsa-miR-7106-5p, hsa-miR-7109-3p, hsa-miR-7110-3p, hsa-miR-7111-3p, hsa-miR-7111-5p, hsa-miR-7112-5p, hsa-miR-7113-5p, hsa-miR-7151-3p, hsa-miR-7152-3p, hsa-miR-7152-5p, hsa-miR-7154-3p, hsa-miR-7155-5p, hsa-miR-7156-5p, hsa-miR-7157-5p, hsa-miR-7158-3p, hsa-miR-7159-5p, hsa-miR-7160-5p, hsa-miR-7161-5p, hsa-miR-7162-5p, hsa-miR-744-3p, hsa-miR-744-5p, hsa-miR-7515, hsa-miR-759,
hsa-miR-761, hsa-miR-762, hsa-miR-764, hsa-miR-765, hsa-miR-766-3p, hsa-miR-766-5p, hsa-miR-767-5p, hsa-miR-769-3p, hsa-miR-769-5p, hsa-miR-770-5p, hsa-miR-7703, hsa-miR-7704, hsa-miR-7705, hsa-miR-7843-3p, hsa-miR-7845-5p, hsa-miR-7847-3p, hsa-miR-7850-5p, hsa-miR-7851-3p, hsa-miR-7853-5p, hsa-miR-7854-3p, hsa-miR-7976, hsa-miR-7977, hsa-miR-8054, hsa-miR-8059, hsa-miR-8062,
hsa-miR-8063, hsa-miR-8064, hsa-miR-8065, hsa-miR-8066, hsa-miR-8073, hsa-miR-8075, hsa-miR-8077, hsa-miR-8080, hsa-miR-8082, hsa-miR-8084, hsa-miR-8085, hsa-miR-8086, hsa-miR-8485, hsa-miR-873-3p, hsa-miR-873-5p, hsa-miR-874-5p, hsa-miR-875-3p, hsa-miR-875-5p, hsa-miR-876-3p, hsa-miR-876-5p, hsa-miR-877-3p, hsa-miR-877-5p, hsa-miR-885-3p, hsa-miR-887-5p, hsa-miR-889-3p,
hsa-miR-889-5p, hsa-miR-890, hsa-miR-891b, hsa-miR-892c-5p, hsa-miR-9-3p, hsa-miR-9-5p, hsa-miR-921, hsa-miR-922, hsa-miR-92a-1-5p, hsa-miR-92a-2-5p, hsa-miR-92a-3p, hsa-miR-92b-3p, hsa-miR-92b-5p, hsa-miR-93-3p, hsa-miR-93-5p, hsa-miR-935, hsa-miR-936, hsa-miR-939-3p, hsa-miR-939-5p, hsa-miR-940, hsa-miR-942-3p, hsa-miR-942-5p, hsa-miR-943, hsa-miR-944, hsa-miR-95-5p,
hsa-miR-9500, hsa-miR-96-5p, hsa-miR-98-5p, hsa-miR-99a-5p

microRNA set: positive regulation of ERK1 and ERK2 cascade (GO:0070374)
